Sarcoidosis
Homo sapiens, DisGeNET, all sources

UMLS: C0036202
Class: Disease or Syndrome

Score 0.3 or more (8):
- HLA-DRB1 (major histocompatibility complex, class II, DR beta 1)
- BTNL2 (butyrophilin like 2)
- ANXA11 (annexin A11)
- IL18 (interleukin 18)
- HLA-DPB1 (major histocompatibility complex, class II, DP beta 1)
- SLC11A1 (solute carrier family 11 member 1)
- TGFB1 (transforming growth factor beta 1)
- SOD2 (superoxide dismutase 2)

Score 0.1 to 0.3 (48):
HLA-DQB1, HLA-DQA1, HLA-B, HLA-DMB, HLA-DRA, HLA-C, TYK2, CDH4, CEL, ATF6B, CYP21A2, ACE, GTF2H4, HLA-DOB, HLA-DQA2, HLA-DRB3, HLA-DRB9, IFNG, MANBA, NOTCH4, ATXN2, TNF, VARS1, WHR1, ZSCAN12,
TSBP1, SLC27A5, SP140, SMUG1, C6orf15, ATP8A2, APOM, NOD2, SLC44A4, OR5V1, OR12D3, PARP9, RBM45, FAM117B, ZSCAN12P1, HLA-V, C1orf141, MTCO3P1, ZSCAN16-AS1, USP8P1, LINC01149, TSBP1-AS1, LINC02571

Score below 0.1, mostly text-mined (357):
IL2, LTA, IL1B, CHIT1, VEGFA, IL6, CCL5, TLR4, CAT, CD14, CHI3L1, CCR5, IL1A, IL10, PPARG, PTGS2, TLR2, CCR2, CFTR, CR1, FCGR3A, FCGR3B, HLA-A, IGF1, LYZ,
CCL2, SPP1, TRBV20OR9-2, VDR, COPD, CSF2, CYP27B1, FCGR2A, FLT1, HSPA1L, IL17A, MIF, PDCD1, CCL3, SOAT1, TAP2, VIM, FOXP3, IL33, AGER, AGT, AGTR1, ALB, FAS, CD40,
CDKN1A, ESAT, FLNB, FOLH1, HIF1A, HLA-DRB4, HLA-G, HSPA1A, HSPA1B, IFNA17, IL1RN, IL2RA, IL4, IL4R, IL5, CXCL8, IL13, CXCL10, CXCL9, MMP12, MRC1, NCAM1, PON1, PSMB8, CCL8,
CCL17, CXCL5, STAT1, TGFB2, TGFB3, SCGB1A1, USO1, FCGR2C, CD163, NXF1, SEC14L2, GPR162, HT, MIR34A, WG, ACTB, ACTN4, ADA, AGTR2, ALK, ANXA1, ANXA2, APEH, XIAP, APOA1,
AQP4, B2M, BBS2, BCL2, BDNF, BMPR2, BRAF, CD3G, MS4A1, CD80, CD86, TNFRSF8, CD68, CD69, CMA1, CCR7, COL1A1, COL1A2, COL3A1, CRP, CSF1, CTNNB1, CX3CR1, CYBB, EDN1,
EGR1, EPHA2, EPHX2, ERG, F2R, F13A1, FABP4, FCGR1A, FCGR2B, FGF2, FGF13, FGFR1, FLG, FOS, GC, OPN1MW, GLB1, GLI1, GLRX, GNAO1, CXCR3, NR3C1, GSTM1, GSTP1, GSTT1,
GZMB, HFE, HGF, HLA-DMA, HLA-DOA, HLA-DPA1, HLA-DQB2, HMGB1, HNRNPD, HP, TNC, IFN1@, IFNA1, IFNA2, IFNA10, IFNA13, IGHG1, IGKC, IL7, IL7R, IL9, IL9R, IL11, IL15, IRF4,
IRF5, ITGAE, ITGAM, ITGAX, KDR, KIR2DL1, LCN2, LGALS1, LPA, SMAD3, MBL2, MCAM, MEFV, CIITA, MIP, MMP1, MMP2, MMP7, MMP9, MMP14, MNAT1, MPP1, MST1, MT-CO2, MUC1,
MYD88, NUCLEOLIN, TNFRSF11B, ORM1, P4HB, PAM, PDGFA, PIK3CA, PIK3CB, PIK3CD, PIK3CG, PLA2G1B, MAP2K7, PRL, PSMB2, PSMB9, PSMD12, PTH, PTHLH, RPL17, RPL32, RREB1, RTN1, S100A8, S100A9,
SAA1, SAA2, SAT1, CCL1, CCL13, CCL15, CCL16, CCL18, CCL19, CCL20, CCL22, CXCL11, CX3CL1, SELE, SNCA, FSCN1, SNRNP70, STAT3, STAT4, TAC1, TACR1, TAP1, TERF1, TIMP2, TLR1,
TLR3, TNFRSF1A, TNFRSF1B, TNNI3, HSP90B2P, TRH, TSC2, TWIST1, WNT3, YWHAZ, CXCR4, ST8SIA4, ARHGEF5, NUP214, TCL1A, NCOA3, RECK, PIK3R3, SOCS1, DNAH11, TNFRSF25, TNFSF13, ADAM9, RIPK2, IL18R1,
DPM2, TIMELESS, KALRN, ZFYVE9, BAG3, ABCG1, TCL1B, SPATA2, SEC16A, TLR6, NOD1, NDC80, ANP32B, POSTN, TNFSF13B, PPARGC1A, POLG2, CUL9, ICOSLG, TMEM131, IL17RA, LMOD1, NOCT, PTPN23, PHGDH,
GREM1, HAVCR1, ADAMDEC1, SGSM3, CD274, ICOS, IL19, MBL3P, ING4, NT5C3A, TLR7, DDX41, ACKR4, RAB23, TLR9, KRT20, XAF1, MYDGF, KNL1, RTN4, CXCL16, ACE2, IGAN1, SEMA4A, IL25,
MARCHF7, VTCN1, TLR10, OBSCN, HAVCR2, TSLP, INTS4, SPECC1, CD200R1, IL23R, PLB1, OTUD1, C10orf67, IL4I1, H3P44, CCL15-CCL14, IL31, MIR126, MIR200B, MIR33A, MUC5B, OPN1MW2, CD24, H3C9P, RPL17-C18orf32,
ERVK-2, ERVK-12, ERVK-22, ERVK-11, OPN1MW3, MTCO2P12, LINC02605
